iModulon: RpoE iModulon
Species: Escherichia coli K-12 MG1655
Database: iModulonDB, dataset modulome
Regulator: RpoE
Function: Heat shock response; response to high temperature and/or misfolded membrane/periplasmic proteins
Category: Temperature Shock
Overlap with the known regulon: precision 78%, recall 11%
Method: independent component analysis of an RNA expression compendium
Expression variance explained: 0.17%

Member genes:
- yabI (b0065): DedA family protein YabI [Function unknown]
- degP (b0161): periplasmic serine endoprotease DegP [Post-translational modification, protein turnover,and chaperones]
- ybfG (b0691): PF10964 domain-containing protein YbfG [Function unknown]
- ybhQ (b0791): putative inner membrane protein [Function unknown]
- yeaY (b1806): Slp family lipoprotein YeaY [Cell wall/membrane/envelope biogenesis]
- cutC (b1874): protein CutC [Inorganic ion transport and metabolism]
- sixA (b2340): phosphohistidine phosphatase [Signal transduction mechanisms]
- yfeK (b2419): protein YfeK [Function unknown]
- yfeS (b2420): conserved protein YfeS [Function unknown]
- yfeY (b2432): DUF1131 domain-containing lipoprotein YfeY [Function unknown]
- rseC (b2570): protein RseC [Signal transduction mechanisms]
- rseB (b2571): anti-sigma factor stabilizing protein RseB [Signal transduction mechanisms]
- rseA (b2572): anti-sigma factor [Signal transduction mechanisms]
- rpoE (b2573): RNA polymerase sigma E factor [Transcription]
- yggN (b2958): putative EcfF [Function unknown]
- ygiM (b3055): putative signal transduction protein (SH3 domain) [Signal transduction mechanisms]
- yhjJ (b3527): peptidase M16 family protein [Function unknown]
- rseD (b4725): rpoE leader peptide
